NONMMUG027343
Mus musculus, miEAA, NPInter precursor

microRNAs (4):
- mmu-mir-150
- mmu-mir-27a
- mmu-mir-27b
- mmu-mir-494
